GO term: orexin receptor activity
Species: Bos taurus
Database: Gene Ontology annotations
Description: Combining with orexin to initiate a change in cell activity.
Identifier: GO:0016499
Parent terms: is a G protein-coupled peptide receptor activity
Aspect: molecular function
Evidence codes: IBA biological aspect of ancestor; IEA electronic annotation; ISS sequence or structural similarity

Genes annotated directly (2):
- HCRTR1 (hypocretin receptor 1): enables, IEA; ISS
- HCRTR2 (hypocretin receptor 2): enables, IEA; IBA
